Gene list: Transitional Meningioma
Species: Homo sapiens
Database: Harmonizome dataset DisGeNET Gene-Disease Associations
Link: https://www.disgenet.org/browser/0/1/0/C0334611
Set type: disease
Association: gene-disease associations curated from genetic association studies
Measurement: genetic association by data aggregation from genome-wide association and other genetic association studies

Genes (15):
- AKT1 (AKT serine/threonine kinase 1)
- ALAD (aminolevulinate dehydratase)
- BAP1 (BRCA1 associated deubiquitinase 1)
- BRIP1 (BRCA1 interacting DNA helicase 1)
- CST3 (cystatin C)
- CSTB (cystatin B)
- CTSL (cathepsin L)
- HES1 (hes family bHLH transcription factor 1)
- MLLT10 (MLLT10 histone lysine methyltransferase DOT1L cofactor)
- MME (membrane metalloendopeptidase)
- NF2 (NF2, moesin-ezrin-radixin like (MERLIN) tumor suppressor)
- PGR (progesterone receptor)
- PTEN (phosphatase and tensin homolog)
- SFRP1 (secreted frizzled related protein 1)
- SMO (smoothened, frizzled class receptor)
